# negative regulation of keratinocyte proliferation (GO:0010839)

Organism: Homo sapiens
Source: miEAA, GO Annotations indirect mature

microRNAs (137):
hsa-miR-124-3p, hsa-miR-506-3p, hsa-miR-6750-3p, hsa-miR-548z, hsa-miR-30a-5p, hsa-miR-548am-3p, hsa-miR-6749-3p, hsa-miR-646, hsa-miR-33a-5p, hsa-miR-122-5p, hsa-miR-3165, hsa-miR-423-3p, hsa-miR-21-5p, hsa-miR-489-3p, hsa-miR-149-5p, hsa-miR-548ah-3p, hsa-miR-125b-5p, hsa-miR-1238-3p, hsa-miR-182-5p, hsa-miR-1283, hsa-miR-6887-3p, hsa-miR-6749-5p, hsa-miR-1262, hsa-miR-511-5p, hsa-miR-221-3p,
hsa-miR-4691-5p, hsa-miR-548ac, hsa-miR-548aj-3p, hsa-miR-548h-3p, hsa-miR-942-5p, hsa-miR-133b, hsa-miR-6735-3p, hsa-miR-570-5p, hsa-miR-4724-5p, hsa-miR-181a-5p, hsa-miR-3679-3p, hsa-miR-203a-3p, hsa-miR-1250-3p, hsa-miR-363-5p, hsa-miR-9-5p, hsa-miR-548c-3p, hsa-miR-548j-3p, hsa-miR-186-5p, hsa-miR-214-5p, hsa-miR-4766-5p, hsa-miR-30c-5p, hsa-miR-6838-5p, hsa-miR-431-5p, hsa-miR-615-5p, hsa-miR-93-5p,
hsa-miR-6748-3p, hsa-miR-5087, hsa-miR-19b-1-5p, hsa-miR-4464, hsa-miR-195-5p, hsa-miR-5582-3p, hsa-miR-7151-3p, hsa-miR-138-5p, hsa-miR-503-5p, hsa-miR-193b-3p, hsa-miR-548d-3p, hsa-miR-500b-3p, hsa-miR-6792-3p, hsa-miR-205-5p, hsa-miR-4279, hsa-miR-615-3p, hsa-miR-497-3p, hsa-miR-6766-5p, hsa-miR-497-5p, hsa-miR-6880-5p, hsa-miR-4446-5p, hsa-miR-4438, hsa-miR-4659a-3p, hsa-miR-4483, hsa-miR-8071,
hsa-miR-148b-3p, hsa-miR-96-5p, hsa-miR-10a-5p, hsa-miR-15b-5p, hsa-miR-16-5p, hsa-miR-6784-3p, hsa-miR-4659b-3p, hsa-miR-27b-3p, hsa-miR-5701, hsa-miR-15a-5p, hsa-miR-935, hsa-miR-580-3p, hsa-miR-630, hsa-miR-218-5p, hsa-miR-6826-3p, hsa-miR-3195, hsa-miR-424-5p, hsa-miR-6795-3p, hsa-miR-1293, hsa-miR-548x-3p, hsa-miR-137-3p, hsa-miR-204-5p, hsa-miR-3908, hsa-miR-6745, hsa-miR-548bb-3p,
hsa-miR-4748, hsa-miR-504-3p, hsa-miR-4701-3p, hsa-miR-548ae-3p, hsa-miR-140-3p, hsa-miR-200c-3p, hsa-miR-4519, hsa-miR-6741-5p, hsa-let-7a-5p, hsa-miR-4274, hsa-miR-607, hsa-miR-545-3p, hsa-miR-7704, hsa-miR-6832-3p, hsa-miR-4524a-5p, hsa-miR-4685-3p, hsa-miR-6862-3p, hsa-miR-4731-5p, hsa-miR-6756-5p, hsa-miR-6736-5p, hsa-miR-211-5p, hsa-miR-1-3p, hsa-miR-128-3p, hsa-miR-7155-5p, hsa-miR-548aq-3p,
hsa-miR-153-5p, hsa-miR-7849-3p, hsa-miR-335-5p, hsa-miR-4524b-5p, hsa-miR-155-5p, hsa-miR-183-5p, hsa-miR-4287, hsa-miR-2861, hsa-miR-130b-3p, hsa-miR-6807-5p, hsa-miR-670-3p, hsa-miR-877-3p
